lysophospholipid transport
Danio rerio, Gene Ontology annotations

The directed movement of phospholipids into, out of or within a cell, or between cells, by means of some agent such as a transporter or pore. A lysophospholipid is a phospholipid that lacks one of its fatty acyl chains; it is an intermediate formed during digestion of dietary and biliary phospholipids.

Identifier: GO:0051977
Parent terms: is a phospholipid transport; is a carbohydrate derivative transport
Child terms with annotated genes: lysophospholipid translocation (2)
Aspect: biological process
Evidence codes: IDA direct assay; IEA electronic annotation

Genes annotated directly (3):
- mfsd2ab (MFSD2 lysolipid transporter A, lysophospholipid b): acts upstream of or within, IDA PMID:26005868 | involved in, IEA
- mfsd2aa (MFSD2 lysolipid transporter A, lysophospholipid a): acts upstream of or within, IDA PMID:26005868 | involved in, IEA
- mfsd2b (MFSD2 lysolipid transporter B, sphingolipid): involved in, IEA
